# DBX1 (developing brain homeobox 1)

Organism: Homo sapiens
Source: ChEA3 tissue library, endocrine glands
Content: genes co-expressed with the factor in samples of this tissue

Co-expressed genes (300):
TBC1D3P4, TRIM53AP, DPRXP5, ZSCAN5C, CTD-2561J22.3, EXOC5P1, RP11-227D13.2, RP11-934B9.3, LHFPL7, CTD-2381F24.1, DDX10P2, RP11-700P18.2, SCT, RPL34P21, RP11-411G7.2, PTP4A2P2, AC060834.2, RTP3, RP11-956A19.1, FDPSP2, FAM120A2P, PHF5AP1, THAP12P7, LLNLF-173C4.1, RPL23A,
RP11-349G13.1, RP11-212P7.1, ALG3P1, MAGEE2, RP11-65B7.2, RP11-47G11.2, HMGB3P9, CLECL1, AC005822.1, RP11-119F19.4, RP11-395P16.1, RP11-529F4.1, RP11-231C18.3, RPS10P3, RP11-155G14.5, RNF148, RAD51L3-RFFL, PRDX3P4, SUCLG2P2, TUBBP2, ABCB11, TCHH, KB-1592A4.16, POM121L6P, HMGB1P37,
CCDC190, PPP1R14D, RAB5CP1, AC006026.1, KLRC4, RP1-203P18.1, PABPC1P1, MEMO1P1, RPS3P7, NXPH3, RP1-315G1.1, RP5-875O13.6, PKD1L1, DND1, RP11-709A23.2, RP4-669L17.8, RP11-568G11.4, TSSK3, PDGFRL, TM2D1, AL513122.1, ANKRD61, RP11-290H9.2, RP11-371A22.1, ACER1,
RP11-397E7.4, GS1-165B14.2, NOP56, RPL13, CEP170P1, AC027612.4, KRT8P39, RBMX, CBFA2T3, RP11-367E12.4, AC009065.1, TBX1, GDPD4, ZNF177, OR2A4, PPP1R16B, RP11-1275J23.3, GPRASP3P1, GDI2P2, HNRNPA1P12, CYP2D6, RP11-119F7.3, SNX18P14, DOC2B, MSL2,
AC004967.7, RP11-402P6.12, AC078899.1, RPSAP76, HSFY1, AC007325.1, GGTLC3, PCDHB19P, GPR68, AC022182.2, A1CF, RP11-687F6.4, XXBAC-BPG32J3.22, ZBTB41, RSPH6A, CTD-2132N18.3, SYS1-DBNDD2, CCNL1, CRTC3, SLC66A1LP, SLC38A6, CASZ1, SYNE3, ADCY1, SLC25A24,
COX18, PIGHP1, AC005943.2, AC019097.7, CEP72, CHST4, CH17-258A22.4, RP11-288C17.1, PRORY, RPL17, FZD4, AC007229.3, SPDYE8, IQCF3, NRBF2P4, RP11-701H24.9, RABGGTB, IMPDH1P10, KRT8P46, ZNF534, SERPINB10, PRSS36, TCFL5, DGCR8, RCVRN,
CTC-559E9.6, CTD-2207O23.12, RP11-182J1.14, UBE2V1P2, FRS3, FAM238B, TMEM121, XXBAC-B562F10.12, FEM1B, RAB43P1, OTUD6A, RP11-454F8.2, CTD-2192J16.20, RGPD3, PVRIG, GPT, NEBL, ASIC3, CLEC4E, RELN, LRRC70, NOTO, KCNAB1, TRO, TAS2R64P,
EFCC1, GEMIN4, SNURF, RP11-10G12.2, SCNN1B, AC073610.5, EMC3-AS1, PLA2G10, SPDYE18, HNRNPA3P6, LRP5, EMG1, RP11-320L11.2, PRMT3, TRDMT1, TBC1D16, SIAE, RP11-51L5.7, NBPF25P, TXNL4A, ACE2, RPL21P12, C19orf48P, ZXDA, DCHS1,
KLF13, PDE4DIPP4, SC22CB-1E7.1, TOP3BP1, DSCAML1, NKD1, RPL18A, OR8B5P, ABC13-47488600E17.1, ABHD13, S1PR4, RPL29P25, RP3-337H4.6, CH17-125A10.1, TSPAN5, SFTPD, UBE4B, C14orf132, MRPS12, ELOA3BP, NEURL1B, ZNF552, FLT4, SAMD12, DLGAP2,
TMEM268, KCTD8, RP11-274B21.3, NOP58, FRAT1, PHB2, KRT8P12, KIF7, PALM2AKAP2, KLF11, IGSF9B, ZNF730, ZBTB44, ZHX3, UNC79, MTNAP1, TBL1X, DNAJC14, RP11-302B13.5, AP5B1, RP3-468K18.7, HOXD9, PPM1J, ISM1, SNRPD2P1,
OVOL2, GIMAP6, TAF1D, RPSAP6, H4C2, RLIMP1, GRIN2C, ENPP5, DKC1, POU2AF3, DCLK2, NTN1, BMP2KL, ANTKMT, SPAG17, ADCY9, CYP39A1, FTLP6, CABLES1, BMF, DDI2, TMC5, CC2D1B, ACTG1P10, MBOAT1,
RGPD8, AC245100.1, DENND1B, TMEM255B, PHOSPHO2, RP11-567G24.1, CCAR1, GS1-124K5.2, HNRNPLP2, NMNAT3, GIMAP8, RP11-603J24.9, MAP2K5, CSKMT, ZCCHC24, RPS6KA2, DNAJB12, EPHB4, LRRFIP1P1, RP11-468E2.1, KCNS2, C2orf15, ZNF853, P2RY2, SERPIND1
